Differentiated cells, Gland
Mus musculus, singleCellBase

Subtypes: Differentiated alveolar cells
Papers: Differentiation dynamics of mammary epithelial cells revealed by single-cell RNA sequencing
Tissue: Gland

Markers, PMID 29225342 (4):
- Csn2 (casein beta)
- Glycam1 (glycosylation dependent cell adhesion molecule 1)
- Lalba (lactalbumin, alpha)
- Wap (whey acidic protein)
